Organism: Homo sapiens
Source: Enrichr library lncHUB lncRNA Co-Expression
Set type: genes whose expression correlates most with the named gene across public RNA-seq samples
Resource: https://amp.pharm.mssm.edu/lnchub/

Genes (100):
- PSMB8 (proteasome 20S subunit beta 8)
- CXCR6 (C-X-C motif chemokine receptor 6)
- PSMB9 (proteasome 20S subunit beta 9)
- ELOA3BP (elongin A3 family member B, pseudogene)
- TAP1 (transporter 1, ATP binding cassette subfamily B member)
- LPO (lactoperoxidase)
- APOL6 (apolipoprotein L6)
- WARS1 (tryptophanyl-tRNA synthetase 1)
- IL32 (interleukin 32)
- OR8B4 (olfactory receptor family 8 subfamily B member 4)
- DTX3L (deltex E3 ubiquitin ligase 3L)
- PRH2 (proline rich protein HaeIII subfamily 2)
- CXCL11 (C-X-C motif chemokine ligand 11)
- PARP14 (poly(ADP-ribose) polymerase family member 14)
- CCDC144NL (CCDC144A N-terminal like (pseudogene))
- PARP9 (poly(ADP-ribose) polymerase family member 9)
- ZNF460 (zinc finger protein 460)
- USP17L12 (ubiquitin specific peptidase 17 like family member 12)
- PRH1 (proline rich protein HaeIII subfamily 1)
- CDR1 (cerebellar degeneration related 1)
- CXCL9 (C-X-C motif chemokine ligand 9)
- OR8B8 (olfactory receptor family 8 subfamily B member 8)
- IDO1 (indoleamine 2,3-dioxygenase 1)
- JAK2 (Janus kinase 2)
- GPR25 (G protein-coupled receptor 25)
- TYMP (thymidine phosphorylase)
- SPATA31G1 (SPATA31 subfamily G member 1)
- NLRC5 (NLR family CARD domain containing 5)
- ZMYND15 (zinc finger MYND-type containing 15)
- UBD (ubiquitin like modifier D)
- SMR3A (submaxillary gland androgen regulated protein 3A)
- SMR3B (submaxillary gland androgen regulated protein 3B)
- PLAAT4 (phospholipase A and acyltransferase 4)
- GBP4 (guanylate binding protein 4)
- NMI (N-myc and STAT interactor)
- ITGAE (integrin subunit alpha E)
- HLA-F (major histocompatibility complex, class I, F)
- USP17L15 (ubiquitin specific peptidase 17 like family member 15)
- LAP3 (leucine aminopeptidase 3)
- HTN1 (histatin 1)
- KLRD1 (killer cell lectin like receptor D1)
- TEX47 (testis expressed 47)
- USP17L17 (ubiquitin specific peptidase 17 like family member 17)
- ZNF286A (zinc finger protein 286A)
- PSME2 (proteasome activator subunit 2)
- CCL5 (C-C motif chemokine ligand 5)
- ZFHX4 (zinc finger homeobox 4)
- KLRK1 (killer cell lectin like receptor K1)
- OR2AE1 (olfactory receptor family 2 subfamily AE member 1)
- OAS2 (2'-5'-oligoadenylate synthetase 2)
- APOL3 (apolipoprotein L3)
- TAP2 (transporter 2, ATP binding cassette subfamily B member)
- RNF213 (ring finger protein 213)
- TAS2R31 (taste 2 receptor member 31)
- XAF1 (XIAP associated factor 1)
- SLFN12L (schlafen family member 12 like)
- GBP2 (guanylate binding protein 2)
- SAMD9L (sterile alpha motif domain containing 9 like)
- ELOA3P (elongin A3, pseudogene)
- CST4 (cystatin S)
- H2BC14 (H2B clustered histone 14)
- LAG3 (lymphocyte activating 3)
- MTX3 (metaxin 3)
- GZMB (granzyme B)
- BATF2 (basic leucine zipper ATF-like transcription factor 2)
- IFNG (interferon gamma)
- IL21 (interleukin 21)
- IL2RG (interleukin 2 receptor subunit gamma)
- CD5L (CD5 molecule like)
- GABBR1 (gamma-aminobutyric acid type B receptor subunit 1)
- AGBL4 (AGBL carboxypeptidase 4)
- BPIFA2 (BPI fold containing family A member 2)
- PRR27 (proline rich 27)
- FAT3 (FAT atypical cadherin 3)
- BTN3A1 (butyrophilin subfamily 3 member A1)
- STATH (statherin)
- HLA-DMA (major histocompatibility complex, class II, DM alpha)
- CXCL10 (C-X-C motif chemokine ligand 10)
- KLRC4-KLRK1 (KLRC4-KLRK1 readthrough)
- GBP5 (guanylate binding protein 5)
- STAT1 (signal transducer and activator of transcription 1)
- XRN1 (5'-3' exoribonuclease 1)
- ZCCHC2 (zinc finger CCHC-type containing 2)
- UBE2L6 (ubiquitin conjugating enzyme E2 L6)
- ETV7 (ETS variant transcription factor 7)
- EPSTI1 (epithelial stromal interaction 1)
- RUFY4 (RUN and FYVE domain containing 4)
- CA6 (carbonic anhydrase 6)
- ZNF683 (zinc finger protein 683)
- FASLG (Fas ligand)
- HTN3 (histatin 3)
- GBP1 (guanylate binding protein 1)
- OR2I1 (olfactory receptor family 2 subfamily I member 1 (gene/pseudogene))
- HLA-DRB1 (major histocompatibility complex, class II, DR beta 1)
- IRF1 (interferon regulatory factor 1)
- CST5 (cystatin D)
- GZMH (granzyme H)
- DCHS2 (dachsous cadherin-related 2)
- IRF2 (interferon regulatory factor 2)
- XKR9 (XK related 9)

Gene set: DLGAP1-AS5
